GO term: cobalamin transport
Species: Escherichia coli K-12
Database: Gene Ontology annotations
Description: The directed movement of cobalamin (vitamin B12), a water-soluble vitamin characterized by possession of a corrin nucleus containing a cobalt atom, into, out of or within a cell, or between cells, by means of some agent such as a transporter or pore.
Identifier: GO:0015889
Synonyms: vitamin B12 transport
Parent terms: is a vitamin transport; is a nitrogen compound transport
Aspect: biological process
Evidence codes: IBA biological aspect of ancestor; IDA direct assay; IEA electronic annotation; IGI genetic interaction; IMP mutant phenotype; NAS non-traceable author statement

Genes annotated directly (7):
- btuB (cobalamin outer membrane transporter): acts upstream of or within, IMP PMID:11790740; IDA PMID:2982793 | involved in, NAS PMID:16741124; IEA; IBA
- btuC (vitamin B12 ABC transporter membrane subunit): acts upstream of or within, IDA PMID:11790740; IMP PMID:11790740; IMP PMID:3528128 | involved in, IDA PMID:23000901; IEA; IBA
- btuD (vitamin B12 ABC transporter ATP binding subunit): acts upstream of or within, IDA PMID:11790740; IDA PMID:16331991 | involved in, IDA PMID:23000901; IEA
- btuF (vitamin B12 ABC transporter periplasmic binding protein): acts upstream of or within, IMP PMID:11790740; IDA PMID:16331991 | involved in, IDA PMID:23000901; IEA; IBA
- exbB (Ton complex subunit ExbB): involved in, NAS PMID:16741124
- exbD (Ton complex subunit ExbD): involved in, NAS PMID:16741124
- tonB (Ton complex subunit TonB): acts upstream of or within, IGI with metE PMID:11790740; IMP PMID:135755 | involved in, NAS PMID:16741124

Shown not to apply (1):
- btuE (thioredoxin/glutathione peroxidase BtuE): acts upstream of or within, IMP PMID:3528128

Complexes and other annotated entities (2):
- Cobalamin ABC transporter complex: involved in, IDA PMID:23000901
- Cobalamin outer membrane transporter complex: involved in, NAS PMID:16741124
